# HDX (highly divergent homeobox)

Organism: Homo sapiens
Source: ChEA3 tissue library, hematopoietic
Content: genes co-expressed with the factor in samples of this tissue

Co-expressed genes (300):
RPL5P24, GOT2P3, TMEM125, GTF3AP2, RP11-299H22.3, RPS26P43, RP11-498M14.1, NPM1P29, F2, RP11-1072N2.2, RP11-91I11.1, ADORA2BP1, FBXW11P1, PPP1R2P10, AC012314.19, OR51B5, TGIF1P1, RP11-93O17.1, XXBAC-BCX105D18.9, OR7E96P, FAM218A, RP11-591L14.1, RP11-549B18.3, C8G, LCN1,
GIMD1, KB-1907C4.2, RP11-147K6.1, RP3-370M22.8, GDF9, SETP17, RP13-33H18.1, RPL35AP15, RP11-108N13.1, SEC24D, RP11-697N18.3, RP11-112N19.1, PLEKHA8P1, RP11-476B13.2, RP11-32P22.1, RP4-593M8.1, GUCY1B2, ENPP7P7, H3P12, OR7E157P, RP11-283C24.2, RP11-1396O13.1, HIGD1AP10, RP4-620F22.3, MSLNL,
CTA-253N17.1, GANC, BTF3P6, RP11-690D19.4, ZCCHC17, ZBTB20, NF1P11, HDAC6, RP11-568G11.4, AREL1, MOS, CTC-512J14.1, CTC-232H10.1, WBP1LP1, DUOXA2, RPS3AP29, PPP2R1B, MUC16, RP11-9M16.3, RPL10P14, RP11-210K20.6, ERICH4, RP13-122B23.9, UBR7, TVP23C-CDRT4,
KBTBD8, FASTKD2, KCNJ5-AS1, RP11-303G3.6, ALKBH2, KIF16B, USP45, TP53RK, ENPP7P10, FAM220BP, TRMO, ARMCX5, SYTL4, UBA52P3, NBEA, SEC23IP, ACTN3, WASL, VPS13D, CC2D1B, LIX1L, YIPF7, RPS12P28, TAS2R15P, CHD8,
DPH5, CHCHD4P4, NUS1P3, RP11-446P9.1, RP11-395P16.1, RP11-603B24.2, RPS10P16, HDAC11, AP000580.1, NMT2, NR2F6, TPT1P4, TPTE2, VWDE, GPAA1P1, MPZL2, ZNF547, ZSCAN5A, RP11-331H13.1, IFNWP9, VAMP7, ZNF605, RGPD4, NPM1P17, RP11-287D1.3,
SMARCAD1, FAM124B, GOLGA6L10, RP11-397E7.1, KLRB1, CCDC66, IMPA1P1, RP11-549A6.1, RPL23AP28, CFAP46, RP11-45P15.2, RP11-301A5.2, ESR1, CCAR1, GALE, AF228730.8, NUP188, DEFB109D, MRE11, PABPC1P1, RASL12, MESTP1, COX6CP7, PLEKHA4, AVL9,
RPS6KB1, TAF12, SUB1P4, AC010547.9, GATAD1, SSPN, TMPRSS11A, APOM, POP4, NAA15, RPL39P38, KMT5AP1, NPAT, HMGB3P20, RPSAP76, RP11-95I19.1, RP11-744H18.1, H2BC8, FBXO40, ERO1B, BRIP1, SLC25A28, SLC30A9, RP11-15B24.5, XXBAC-BPGBPG34I8.1,
BIVM-ERCC5, PGDP1, WIZ, CNFN, ATP2B4, VN1R17P, OR5BC1P, CYP2J2, WDR49, RP4-630C24.1, OR10AD1, MFN1, RPL17P46, TOMM70, ZNG1E, LTA4H, RP11-286H14.1, NMRK2, SDHAP3, FNTA, RP11-218F4.2, RP11-54O7.10, MESP1, SPRED1, RP11-752G15.4,
SYCP2, RP11-705C15.2, RPL30P4, JAM2, SAMD9, H2BC3, MTND5P33, VPS50, SPICE1, RP11-383G6.4, RP11-432M8.19, ANKRD24, DHX9, PPP1R1C, STPG2, CTD-2375G15.1, ACTR3BP5, ACKR3, AK4P6, TYW5, KLF9, ZC3H11B, SLC9B1, EIF4A1P11, DEFB109A,
ZNF14, RPL12P24, ZKSCAN1, OR7E125P, ZNF474, TMEM64, RP4-706A16.3, TIGIT, XXYLT1, RPL12P2, BIRC7, TPTEP1, UBA3, RP11-312B18.1, DBIL5P, KLHL8, WDR44, TEKT4P2, ZNF479, RPS20P21, RP11-344H11.5, PREX2, GLYATL1P2, CTAGE13P, ZNF426,
FPGT-TNNI3K, EGFEM1P, CYCSP10, RBBP4P4, CD164, ZPR1P1, PPT2-EGFL8, KDM7A, EEF1A1P36, PPP2R2A, AL590762.11, RPL21P41, TOPORS, ASXL2, CALM2P2, ADAM9, RP11-775L16.1, RP11-277B15.1, EXTL2, RP11-16L9.1, PSKH1, SIRAL1, WDCP, ZNF329, RP11-409C19.2,
TASOR, IMMP1L, MFSD8, AGO3, RP11-443I9.1, ZG16B, BPNT2, SLC25A32, AC113618.2, COX6CP10, TMEM127, RPL6P29, RP11-479O9.3, CDC14B, KIF5A, TNFSF10, MBD1, RP11-472E5.3, PSMD1, MED7, HDDC3, CPPED1, STBD1, IGHVII-74-1, CALCB
